Organism: Bos taurus
Source: Gene Ontology annotations
Aspect: biological process
Evidence codes: IEA electronic annotation

Genes annotated directly (2):
- SPRED1 (sprouty related EVH1 domain containing 1): involved in, IEA
- NOTCH1 (notch receptor 1): involved in, IEA

GO term: vasculogenesis involved in coronary vascular morphogenesis
The differentiation of endothelial cells from progenitor cells that contributes to blood vessel development in the heart, and the de novo formation of blood vessels and tubes.
Identifier: GO:0060979
Synonyms: coronary vasculogenesis; vasculogenesis involved in coronary blood vessel morphogenesis
Parent terms: is a vasculogenesis; part of coronary vasculature morphogenesis
